Gene set: arthropathy
Species: Homo sapiens
Database: Harmonizome dataset GeneRIF Biological Term Annotations
Description: A bone inflammation disease that is located_in joint. (Human Disease Ontology, DOID_381)
Set type: biological term
Association: gene-biological term associations from literature-supported statements describing functions of genes
Measurement: association by literature curation

Genes (14):
SAMHD1, TNFRSF11B, TNFRSF11A, HGD, VEGFA, CCN6, TNFSF11, MIF, HFE, ALPL, THBD, COL2A1, ANKH, FTL
